Kinase: CDC7 (cell division cycle 7)
Species: Homo sapiens
Database: KEA3, Cheng.PPI library
Content: binding partners compiled by Cheng and colleagues

Interacting proteins (24):
- GRHPR (glyoxylate and hydroxypyruvate reductase)
- DBF4B (DBF4B-CDC7 kinase regulatory subunit)
- SIRT1 (sirtuin 1)
- RAD18 (RAD18 E3 ubiquitin protein ligase)
- DIAPH1 (diaphanous related formin 1)
- SIRT2 (sirtuin 2)
- GPT (glutamic--pyruvic transaminase)
- ORC1 (origin recognition complex subunit 1)
- CDKN2A (cyclin dependent kinase inhibitor 2A)
- MCM4 (minichromosome maintenance complex component 4)
- CHAF1A (chromatin assembly factor 1 subunit A)
- MCM3 (minichromosome maintenance complex component 3)
- MCM10 (minichromosome maintenance 10 replication initiation factor)
- MCM5 (minichromosome maintenance complex component 5)
- MCM2 (minichromosome maintenance complex component 2)
- CDK9 (cyclin dependent kinase 9)
- CDKN1A (cyclin dependent kinase inhibitor 1A)
- ORC5 (origin recognition complex subunit 5)
- CDK4 (cyclin dependent kinase 4)
- MCM7 (minichromosome maintenance complex component 7)
- CLSPN (claspin)
- CDK2 (cyclin dependent kinase 2)
- ORC6 (origin recognition complex subunit 6)
- DBF4 (DBF4-CDC7 kinase regulatory subunit)
